Organism: Homo sapiens
Source: Enrichr library COVID-19 Related Gene Sets 2021
Set type: gene sets from coronavirus studies: infection signatures, host interactors and screen hits
Resource: https://maayanlab.cloud/covid19/

Genes (472):
HINT1, CLEC5A, GSDMD, PSMC1, RAC2, TREM1, CCL17, CBLN4, CGREF1, NFKBIA, PTPRT, MRC1, MRPL47, PLOD2, ALYREF, CYB5B, CD1B, ASB9, GCDH, MSRB3, PPFIA4, S100A7A, GCA, LTB4R, TRIQK,
PSMA6, IGSF8, TRAT1, RCN3, TATDN1, MYL12A, SLC29A1, ADAM23, SLC6A16, PRDX5, PHF13, ECSIT, RGS13, PTGS1, MBLAC1, COX7A2L, DOK2, RBP4, EGR2, BEX4, HMGN4, CCDC154, ABRACL, APOC2, PSG3,
B3GNT5, CMTM2, KIAA0408, TNN, CISH, FCGR3B, GMPR, GRAMD1C, ADIPOQ, GBP2, TNFAIP8, EGR3, MLKL, HSPA6, PILRB, PRAP1, ENPP1, NDUFS5, TPRKB, PMF1, TK1, GRPEL1, DMAP1, RYR1, MVD,
PFDN1, PALMD, AKR1A1, CCND3, CD300C, NOB1, TCF23, SAP30, FAM161B, PNRC2, JUN, GPD1, RND1, CLEC4E, UBB, RBFOX2, TNNI2, TMEM170B, TIFA, NCF1, RHBDD2, ZNF683, PLAUR, SLA, ATP6V1E1,
CDC42EP3, LSM7, TTC1, MGST3, CYYR1, BRSK1, APIP, INHBA, GLA, S100A4, PFDN2, BLVRA, TMEM163, ABCG1, BEX2, AGPAT2, USHBP1, SAG, PLAC8, FAM9C, TMED1, ABCA12, OLR1, DYNLRB1, VPS35,
LYAR, MKKS, CBR3, CCIN, ALDH3B2, SH3BP5, SCGB1D4, TSPO, CISD3, PDE1B, PCED1B, KCTD10, CGNL1, IL1RN, OXT, TOX2, CCL15, GPR82, VPREB3, CD52, S100A8, FRK, ECH1, ACER3, SNRNP35,
CD83, ENPP4, FCER1G, SCD, CAPN11, IFIT2, ALOX12B, MCM7, HABP4, STMND1, HNRNPAB, RPA3, GPAM, PRSS12, LRRFIP2, SS18L2, ACE2, PDLIM1, SOCS2, TATDN2, IER5, EIF1B, CD19, EIF3H, MTHFD1L,
PRIM2, BATF3, GSTO1, MAOB, SBDS, UBE2L6, KCNJ15, ATP10A, HSF5, IDI1, IL1B, TAF12, ALDOC, CDC26, CCL18, MCOLN3, PSMD9, C4A, GBP1, ETHE1, COL17A1, PLEKHA4, CD69, RSL24D1, PGM5,
EIF3E, CD79B, MRPS15, TRHDE, EAF1, HNRNPA0, LAMTOR2, STAC, SH3BGRL, COPRS, TNXB, CCDC149, RNASE10, SLC46A1, AMIGO2, MARCO, ABHD11, CLEC4A, CDR1, SSBP1, NECAP2, APEX2, TRMT112, PNLDC1, PFDN5,
GCHFR, LTB, PDZD4, EXOC3L4, HPD, POLD2, AP1S2, CCDC167, SLC6A20, ANK1, LST1, LAIR2, SLAMF9, MPV17L2, TPGS1, SSPN, SH2D4B, HSPE1, IL1A, DNLZ, CENPV, IQSEC2, ANKRD55, MS4A1, CLIC6,
SARNP, CFD, PNP, RPL26L1, EXOSC5, SRFBP1, AIM2, FAT3, COLEC12, GPR162, RGCC, SEC14L3, MTHFS, GPR85, PPIE, GGCT, TMEM120A, TNIP3, MED11, ERAP2, LSM4, SWI5, TMEM126A, PSMB9, TMC1,
RETN, LY86, NUPR1, C1RL, IL17D, SPINK7, POLR2K, SMIM10, RPL4, LYSMD2, DDIT3, NHP2, MT1F, SPTLC3, BIRC7, METTL13, SLC25A30, NOP16, HCCS, FABP4, MTCL3, IL7R, ARL4D, SVIL, CARD16,
CHCHD2, CLEC6A, TP53I13, BMP4, PIM2, DNTTIP2, SERPINI1, DUSP1, NCAPG, MPC2, FIS1, SNX20, CCDC124, MT1H, RTN2, DCTPP1, SCIMP, PROC, CLEC4D, FUNDC2, TMEM91, PHLDA3, SNX10, RTN3, SUPT4H1,
MMP10, SEMA3D, ALOX5AP, GYPC, FAM151A, FSBP, LIMCH1, SPIB, SUMO2, RPP25L, MED10, SRA1, SAMD9L, ARHGEF28, FMO2, S100A7, GPHN, ALOX5, PUS3, GLIPR2, FPR1, CD1E, CD101, MNDA, ENO3,
LSM6, BTNL9, NINJ2, ULBP1, RPS6, ACOT13, LHX8, ELL3, COX14, EMG1, AWAT2, QPRT, FFAR4, MSMO1, CHRNE, SCGB2A1, PTGDS, RPS7, COPS6, TMEM121, PSMB8, MRPS17, DDX21, RPS9, LTA,
EHHADH, AR, RTN1, HRH1, CDCA7L, CEBPB, PLEK, AIF1, ARRB2, SNRPD2, PFAS, GADD45GIP1, MRPL55, FER1L6, TMCC3, SLFN11, AIG1, HDDC2, PFN1, LTA4H, MOCOS, TIPE2, CACNA1D, PSME2, MC3R,
PYCARD, SHMT1, PACSIN3, NUDT1, GMFG, BFSP2, ETS2, ACAT2, EIF1, WDR64, ALDH2, DGAT2, SFTPC, EMC4, NMI, POLR2E, OASL, FGR, IGSF21, RPF1, ITPA, FOLR3, BCL2A1, RPL19, CDC42EP2,
PPARG, LPL, HBEGF, IGF1, AMOTL1, NT5DC1, BPHL, GNG10, FFAR2, FCAMR, VCAM1, TMEM53, HMOX2, DGUOK, PDLIM7, NKX3-1, ETV7, RBM3, CD163, NDP, CFB, CLIP4, TP53RK, ST6GALNAC4, IMMP1L,
MCF2L2, CRCP, ECHDC1, CHI3L1, FLOT2, ARL16, RGS16, ANAPC16, HOXB6, SAMSN1, OR2A5, PSMB10, RAB13, CMC1, LSM10, NUDT22, SMC6, FHL1, VAV1, CACNB4, GAR1, CKS1B

Set: Top 500 down genes for SARS-CoV-2 infection in Rhesus macaques at Group 1 dose in Bronchoalveolar Lavage at 14 DPI from GSE156701
Study: GSE156701
